Organism: Homo sapiens
Source: Harmonizome dataset GeneSigDB Published Gene Signatures
Set type: PubMedID
Association: gene-PubMedID associations by PubMedID of publication reporting gene signature
Measurement: association by data aggregation

Genes (47):
CRHBP, GADD45B, NR4A1, DUSP2, PDLIM5, LSP1, NMU, RGS10, CAMK1, GNB5, RGS1, PER1, RGS2, TYROBP, PAFAH1B1, ILK, PRKAR2B, CD53, MAP3K5, LIMS1, RSU1, UQCRFS1, DUSP1, MAPRE2, ARL4A,
NRGN, RAB27B, NR4A2, PRKCD, RCAN1, VDR, SOS1, RTN1, PRKCQ, PTPN6, GNAZ, AVP, NAMPT, FYN, RAB33A, ZYX, FYB1, RIT1, GNG11, SH3BP5, GUCY1B1, PTPN12

Gene list: 15246160-table3
Study: PMID:15246160
Link: http://genesigdb.org/genesigdb/signaturedetail.jsp?signatureId=15246160-table3
